PD233556
Homo sapiens, Probes & Drugs

Targets (5):
- ATM (ATM serine/threonine kinase): biochemical pActivity 4.65
- KMT2A (lysine methyltransferase 2A): biochemical pActivity 4.95
- MEN1 (menin 1): biochemical pActivity 4.95
- NPC1 (NPC intracellular cholesterol transporter 1): biochemical pActivity 5.95
- RAB9A (RAB9A, member RAS oncogene family): biochemical pActivity 6.3
